# mRNA m(6)A methyltransferase activity

Organism: Rattus norvegicus
Source: Gene Ontology annotations
Aspect: molecular function
Evidence codes: IBA biological aspect of ancestor; IEA electronic annotation; ISO sequence orthology; ISS sequence or structural similarity

Catalysis of the reaction: an adenosine in mRNA + S-adenosyl-L-methionine = an N(6)-methyladenosine in mRNA + H+ + S-adenosyl-L-homocysteine. This activity is the methylation of adenines in mRNA with the consensus sequence RRACH, where R is a purine, and H is C, A, or U.

Genes annotated directly (5):
- Mettl3 (methyltransferase 3, N6-adenosine-methyltransferase complex catalytic subunit): enables, IEA; IBA; ISO
- Hpd (4-hydroxyphenylpyruvate dioxygenase): enables, IEA; ISS; ISO
- Mettl16 (methyltransferase 16, RNA N6-adenosine): enables, IEA; ISO
- Tmt1a (thiol methyltransferase 1A): enables, ISO
- Mettl14 (methyltransferase 14, N6-adenosine-methyltransferase non-catalytic subunit): enables, ISO

Shown not to apply (1):
- Mettl14 : enables, ISO

Identifier: GO:0001734
Synonyms: mRNA (N6-adenosine)-methyltransferase activity
Parent terms: is a mRNA methyltransferase activity
